Gene set: abnormality of humoral immunity
Species: Homo sapiens
Database: Harmonizome dataset HPO Gene-Disease Associations
Description: An abnormality of the humoral immune system, which comprises antibodies produced by B cells as well as the complement system. (Human Phenotype Ontology, HP_0005368)
Link: http://compbio.charite.de/hpoweb/showterm?id=HP:0005368
Set type: phenotype
Association: gene-phenotype associations by mapping disease genes to disease phenotypes
Measurement: association by data aggregation

Genes (128):
C4A NFKB2 RMRP CFP SH2D1A SFTPA2 TNFRSF13C IFIH1 SMARCAL1 RNF168 ERCC3 BLM C1R ICOS ERCC2 TNFRSF13B SPINK5 JAK3 CFD C1QA CARD11 C6 STAT3 ZAP70 IL2RG
TYK2 FAT4 CFH RAG2 BLNK IKBKB PIK3CD B2M CCBE1 CASP10 KLHDC8B CDSN WAS CD40LG MYD88 LRBA C8B IL21 IGHM RFX5 CD79A TNFRSF11A KRT9 CD81 LMNB2
BTK STING1 ADA MS4A1 FAS SLC46A1 LAMTOR2 PMM2 CR2 ITK LMNA C8A RFXAP MOGS SP110 EPG5 C3 ATM RBM8A XIAP GTF2H5 CFTR DOCK8 UNG C1S
COL1A1 ADA2 STX1A PRKCD CD40 C9 TCF3 CD19 AK2 ELANE ZBTB24 FASLG PSG1 RAG1 DCLRE1C DNASE1L3 PIK3R1 TGFB1 PLCG2 NHEJ1 NBN DCTN4 TNFSF12 LRRC8A C1QB
CD27 CIITA CAVIN1 TCN2 PSMB8 CFI SCARB2 IL2RA IKBKG ERMAP C5 CD79B RFXANK MVK COG6 GBA1 CNBP SETX IGLL1 AICDA C1QC DNMT3B VPS45 MAN2B1 PSTPIP1
C7 CXCR4 KRT1
